Organism: Homo sapiens
Source: Harmonizome dataset WikiPathways Pathways 2024
Set type: pathway
Association: protein-pathway associations from curated pathways
Measurement: association by literature curation

Genes (9):
- COMT (catechol-O-methyltransferase)
- HNMT (histamine N-methyltransferase)
- INMT (indolethylamine N-methyltransferase)
- MAT1A (methionine adenosyltransferase 1A)
- MAT2A (methionine adenosyltransferase 2A)
- MAT2B (methionine adenosyltransferase 2 non-catalytic beta subunit)
- NNMT (nicotinamide N-methyltransferase)
- PNMT (phenylethanolamine N-methyltransferase)
- TPMT (thiopurine S-methyltransferase)

Gene list: Methylation pathways
Link: https://www.wikipathways.org/pathways/WP704.html
